Organism: Homo sapiens
Source: Enrichr library ARCHS4 TFs Coexp
Set type: genes whose expression correlates most with the named gene across public RNA-seq samples
Resource: http://amp.pharm.mssm.edu/archs4

Genes (299):
AASDHPPT, ABCE1, ABHD17B, ABI2, ABRAXAS1, AC004980.8, AC006014.8, AC092646.2, ACTL10, ALG6, ALKAL1, ANKRD10, AP3B2, APTX, ARMC8, ATP6V1D, ATP8B4, ATP8B5P, C10orf88, C12orf76, C1orf105, C1orf141, C1orf146, C21orf91, C5orf34,
CALM2, CAMLG, CAPNS2, CCDC197, CCDC82, CCT4P2, CCT6A3P, CD164, CD46, CDC23, CDY4P, CENPS, CFAP206, CHD9, CHRNA5, CLIC2, CLK1, CNOT10, CNST, COMMD3-BMI1, COQ5, COQ7, CREB1, CSNK1G3, CTB-50E14.5,
CTBP2P6, CTC-459F4.6, CTD-2114J12.1, CTD-2583A14.1, DACH2, DDX5, DGKE, DLD, DLEU1, DNAJC19P6, DPH5, DPY19L1P1, DUSP10, EBF1, EDC3, EEF1GP7, EFL1P1, EIF3E, EMC4, ENPP4, EPC1, EXOC6, EXOSC9, FAM117B, FGD4,
FGF13, FOS, GABPA, GCFC2, GJC3, GOLT1B, GPBP1, GPR180, GTF2E1, GTF2H2C_2, GUF1, HAUS3, HENMT1, HERC4, HNRNPDL, HSPA8P19, ICE2, IFRD1, IL23R, IQCH, KBTBD6, KCNE2, KIF18A, KLHL11, KRT86,
KRT89P, KYAT3, LAMTOR3, LINGO4, LL0XNC01-116E7.4, LNPK, LOC440461, LRRCC1, LRRIQ3, LUC7L3, MAGOH2P, MAP1LC3B, MAT2A, MCM9, MDH1, MED21, MED26, METTL25, MFF, MFSD1P1, MIA-RAB4B, MINDY2, MINDY3, MIOS, MMP16,
MORF4L1, MRFAP1L1, MRPS21P8, MRPS30, MSH2, MTCO1P28, NAA25, NDUFA5P3, NDUFB5P1, NECAP1, NELL2, NFYB, NIPSNAP3B, NOXO1, NPIPA2, NPIPP1, NUDT21, NUDT7, OARD1, OR7E29P, ORMDL1, PABPC5, PACRGL, PAX6, PCDH9,
PCNP, PDCD2L, PDHX, PEX1, PGAM1P7, PHB1P20, PHF10, PLRG1, PNISR, POGLUT2P1, POLE2, PPIP5K2, PPP1R15A, PPP5D1P, PPWD1, PTBP2, PTP4A1, PTTG2, PYROXD1, RAB1A, RAD54L2, RAMAC, RBBP6, RBL1, RBPJ,
RCHY1, REST, RGS9, RNF113B, RNF138, RNF34, RO60, RP1-181J22.1, RP1-27O5.3, RP11-1046B16.1, RP11-115C21.4, RP11-15J10.1, RP11-167N4.4, RP11-201O14.1, RP11-281J9.1, RP11-287D1.3, RP11-420K14.3, RP11-492D6.3, RP11-495P10.10, RP11-521C10.1, RP11-535M15.2, RP11-566K19.9, RP11-60E8.4, RP11-64C12.3, RP11-673D15.7,
RP11-697H9.5, RP11-730A19.9, RP11-775J23.2, RP11-83M16.4, RP4-641G12.4, RPF2, RPL21P32, RPS2P32, RRM2B, RRN3P1, S100PBP, SBNO1, SCN1A, SENP6, SERINC4, SERPINI1, SETDB2, SKIC8, SKP1, SLC1A6, SLC25A14, SLC25A43, SLC2A3P1, SNAPC1, SNRPGP18,
SNX16, SNX2, SPATA1, SPATS2, SPDYE4, SRP9, ST8SIA6, STXBP3, SUCLA2, SYCE1, TAF7, TAS2R64P, TBL1XR1, TCP1, TEFM, TESMIN, TET2, THAP9, THUMPD1, TIA1, TMEM209, TMEM242, TMUB2, TOGARAM1, TOPORS,
TOR1AIP1, TOX, TRIQK, TRMT10C, TRMT13, TRNT1, TRPV5, TYW2, UBE3A, UBLCP1, UNGP3, USP32P1, USP32P3, USP41P, USP47, VAMP4, VAV3, VHL, VTA1, ZCCHC10, ZKSCAN1, ZNF107, ZNF134, ZNF207, ZNF236,
ZNF254, ZNF263, ZNF337, ZNF354C, ZNF37BP, ZNF470, ZNF492, ZNF544, ZNF548, ZNF572, ZNF581, ZNF605, ZNF606, ZNF610, ZNF613, ZNF626, ZNF680, ZNF681, ZNF696, ZNF782, ZNF790, ZNF829, ZRANB2, ZSCAN23

Gene set: TIGD7 human tf ARCHS4 coexpression
